Relations of Homo sapiens MIRLET7F2 in curated interaction databases, through Pathway Commons

MIRLET7F2 interacts with ADARB1 (BioGRID) [PMID 28431233]; AIMP1 (BioGRID) [PMID 28431233]; AIMP2 (BioGRID) [PMID 28431233]; APOBEC3B (BioGRID) [PMID 28431233]; ATF1 (BioGRID) [PMID 28431233]; ATXN2L (BioGRID) [PMID 28431233]; C1QBP (BioGRID) [PMID 28431233]; CPSF1 (BioGRID) [PMID 28431233]; CPSF2 (BioGRID) [PMID 28431233]; CPSF6 (BioGRID) [PMID 28431233]; CRTAP (BioGRID) [PMID 28431233]; CSTF3 (BioGRID) [PMID 28431233]; DARS1 (BioGRID) [PMID 28431233]; DDX1 (BioGRID) [PMID 28431233]; DDX21 (BioGRID) [PMID 28431233]; DDX3X (BioGRID) [PMID 28431233]; DHX36 (BioGRID) [PMID 28431233]; DHX37 (BioGRID) [PMID 28431233]; EIF2AK2 (BioGRID) [PMID 28431233]; EPRS1 (BioGRID) [PMID 28431233]; ESRP1 (BioGRID) [PMID 28431233]; FAM98A (BioGRID) [PMID 28431233]; FAM98B (BioGRID) [PMID 28431233]; FUS (BioGRID) [PMID 28431233]; G3BP2 (BioGRID) [PMID 28431233].
MIRLET7F2 interacts with GRSF1 (BioGRID) [PMID 28431233]; HNRNPA0 (BioGRID) [PMID 28431233]; HNRNPA1 (BioGRID) [PMID 28431233]; HNRNPA2B1 (BioGRID) [PMID 28431233]; HNRNPA3 (BioGRID) [PMID 28431233]; HNRNPF (BioGRID) [PMID 28431233]; HNRNPH1 (BioGRID) [PMID 28431233]; HNRNPH2 (BioGRID) [PMID 28431233]; HNRNPH3 (BioGRID) [PMID 28431233]; HNRNPK (BioGRID) [PMID 28431233]; HNRNPL (BioGRID) [PMID 28431233]; HNRNPM (BioGRID) [PMID 28431233]; HNRNPR (BioGRID) [PMID 28431233]; IARS1 (BioGRID) [PMID 28431233]; IGF2BP1 (BioGRID) [PMID 28431233]; IGF2BP2 (BioGRID) [PMID 28431233]; IGF2BP3 (BioGRID) [PMID 28431233]; KARS1 (BioGRID) [PMID 28431233]; KNOP1 (BioGRID) [PMID 28431233]; LARP7 (BioGRID) [PMID 28431233]; LARS1 (BioGRID) [PMID 28431233]; LIN28A (BioGRID) [PMID 28431233]; LIN28B (BioGRID) [PMID 28431233]; LRPPRC (BioGRID) [PMID 28431233]; MARS1 (BioGRID) [PMID 28431233].
MIRLET7F2 interacts with MATR3 (BioGRID) [PMID 28431233]; MSI1 (BioGRID) [PMID 28431233]; MSI2 (BioGRID) [PMID 28431233]; NOL6 (BioGRID) [PMID 28431233]; NONO (BioGRID) [PMID 28431233]; NUDT16L1 (BioGRID) [PMID 28431233]; NUDT21 (BioGRID) [PMID 28431233]; NUFIP2 (BioGRID) [PMID 28431233]; PDCD11 (BioGRID) [PMID 28431233]; PLOD1 (BioGRID) [PMID 28431233]; PRMT1 (BioGRID) [PMID 28431233]; PTBP1 (BioGRID) [PMID 28431233]; PTCD3 (BioGRID) [PMID 28431233]; PUF60 (BioGRID) [PMID 28431233]; PUM1 (BioGRID) [PMID 28431233]; PUM2 (BioGRID) [PMID 28431233]; PURA (BioGRID) [PMID 28431233]; RARS1 (BioGRID) [PMID 28431233]; RBFOX2 (BioGRID) [PMID 28431233]; RBM14 (BioGRID) [PMID 28431233]; RBM14-RBM4 (BioGRID) [PMID 28431233]; RBM4 (BioGRID) [PMID 28431233]; RIGI (BioGRID) [PMID 32513696]; RTCA (BioGRID) [PMID 28431233]; RTCB (BioGRID) [PMID 28431233].
MIRLET7F2 interacts with SF3A1 (BioGRID) [PMID 28431233]; SF3B1 (BioGRID) [PMID 28431233]; SF3B2 (BioGRID) [PMID 28431233]; SF3B3 (BioGRID) [PMID 28431233]; SFPQ (BioGRID) [PMID 28431233]; SPOUT1 (BioGRID) [PMID 28431233]; STRBP (BioGRID) [PMID 28431233]; SUGP2 (BioGRID) [PMID 28431233]; SYNCRIP (BioGRID) [PMID 28431233]; TAF15 (BioGRID) [PMID 28431233]; TENT2 (BioGRID) [PMID 28431233]; TRA2B (BioGRID) [PMID 28431233]; TRIM71 (BioGRID) [PMID 28431233]; TUT4 (BioGRID) [PMID 28431233]; TUT7 (BioGRID) [PMID 28431233]; U2SURP (BioGRID) [PMID 28431233]; UPF1 (BioGRID) [PMID 28431233]; UTP20 (BioGRID) [PMID 28431233]; YBX1 (BioGRID) [PMID 28431233]; YBX2 (BioGRID) [PMID 28431233]; YBX3 (BioGRID) [PMID 28431233]; ZFR (BioGRID) [PMID 28431233]; ZNF346 (BioGRID) [PMID 28431233].